Organism: Mus musculus
Source: miEAA, GO Annotations indirect mature

microRNAs (3):
mmu-miR-15a-5p, mmu-miR-324-3p, mmu-miR-24-3p

microRNA set: positive regulation of actin filament binding (GO:1904531)
